Organism: Danio rerio
Source: Alliance of Genome Resources disease annotations
Evidence codes: IEA electronic annotation

Associated genes (2):
- lrp1aa (low density lipoprotein receptor-related protein 1Aa): implicated via orthology, IEA based on LRP1 (Hsa)
- lrp1ab (low density lipoprotein receptor-related protein 1Ab): implicated via orthology, IEA based on LRP1 (Hsa)

Further genes annotated to more specific terms (2):
- gnpnat1 (glucosamine-phosphate N-acetyltransferase 1)
- mbtps2 (membrane-bound transcription factor peptidase, site 2)

Disease: keratosis pilaris atrophicans
An ichthyosis that is characterized by perifollicular keratosis and inflammation that progresses to atrophy and scarring of the facial skin.
Identifier: DOID:0080751
Synonyms: KPA
Parent terms: is a autosomal recessive disease; is a ichthyosis
Child terms with annotated genes: keratosis follicularis spinulosa decalvans (2)
